Gene set: fucosyltransferase activity (GO:0008417)
Species: Caenorhabditis elegans
Database: WormEnrichr library GO Molecular Function GeneRIF Predicted zscore
Set type: genes predicted for the term from their co-expression with genes already linked to it

Genes (200):
mtm-1, K06B9.4, frm-3, svop-1, ocr-4, lin-18, nhr-100, unc-14, ttr-48, ZC487.1, lgc-44, nphp-4, nhr-117, cpna-5, C14B4.2, nssp-24, bath-18, cps-6, osta-2, clc-3, eat-16, gid-2, tbc-7, Y67A10A.7, bath-13,
acy-1, pqn-89, R02F11.3, jkk-1, mct-4, ift-139, F42C5.9, Y53G8AL.1, K05F1.6, C09D4.1, B0563.6, C26D10.6, ptb-1, nhr-36, K04A8.1, fbxa-117, osm-6, unc-24, Y9C2UA.1, ric-19, znf-474, madd-4, acy-3, R07B7.9, R06A10.5,
inx-17, che-3, C03A3.3, fbxa-10, F26E4.3, ift-74, dhhc-11, M162.9, K02A6.3, lev-1, C32D5.7, snf-11, shk-1, nssp-60, agr-1, trpl-1, tag-180, C39H7.4, pac-1, C15H9.9, pqn-18, pdfr-1, lron-9, ZC13.2, F56C9.8,
gsa-1, pbo-5, sto-2, rrc-1, Y102A11A.2, Y102A11A.9, dlk-1, F54E4.3, dyf-6, chs-2, asp-13, zig-8, anoh-1, flp-34, egl-19, F23H11.7, bbs-8, scav-6, F21C10.3, bgal-1, C53A5.13, ddb-1, unc-43, rom-2, wdr-60,
pkc-2, mapk-15, inpp-1, set-28, C13F10.1, bam-2, glr-1, Y6B3B.9, unc-115, F46F11.1, pfut-1, spe-27, C46C2.3, sphr-1, Y102A5C.35, tmem-132, xbx-1, Y73F8A.5, Y54G2A.21, Y55F3AM.11, nhr-153, bpl-1, C07A9.12, F55A3.6, T15B12.1,
tmem-24, lntl-1, twk-43, arrd-15, tns-1, Y71H2B.11, vars-1, C03E10.3, F59H6.14, C11E4.6, unc-1, sol-1, fbxa-118, bath-11, fut-8, dyf-13, hex-2, nhr-31, apm-1, nhx-5, bath-14, lim-9, C06E2.1, T19D12.6, ugt-56,
M117.1, fbxa-203, gpa-17, F14B8.6, inx-10, C01H6.4, sfxn-5, fbxa-193, unc-36, H01G02.3, nhr-183, abts-3, C33A12.4, daf-10, lin-11, bath-45, kgb-1, ptr-10, F11E6.8, mks-1, cutl-15, R07A4.2, inx-1, ctg-2, fbxa-121,
F53G12.4, ilys-4, T28D6.4, nhr-8, C01C10.2, soc-2, T13H5.1, unc-38, F07H5.3, F15G9.5, dyf-1, rund-1, rotr-1, che-12, F55D12.1, cest-8, fbxc-43, fbxa-166, kin-29, trpa-2, eff-1, mks-3, F44D12.2, islo-1, twk-18
